Compounds and their targets, DrugCentral
Organism: Coxsackievirus B3

benserazide: Genome polyprotein [Cleaved into: P1; Capsid protein VP0 (P03313; pIC50 5.62; unclassified)
